# voltage-gated potassium channel complex

Organism: Drosophila melanogaster
Source: Gene Ontology annotations
Aspect: cellular component
Evidence codes: IBA biological aspect of ancestor; IEA electronic annotation; IPI physical interaction; ISS sequence or structural similarity; NAS non-traceable author statement; TAS traceable author statement

A protein complex that forms a transmembrane channel through which potassium ions may cross a cell membrane in response to changes in membrane potential.

Genes annotated directly (10):
- Shal (Shaker cognate l): part of, TAS PMID:10798390; IEA; IBA
- Shab (Shaker cognate b): part of, TAS PMID:10798390; IEA; IBA
- Elk (Eag-like K[+] channel): part of, NAS PMID:10798390; ISS
- Sh (Shaker): part of, TAS PMID:10798390; IPI with Hk PMID:8968587; IEA; IBA
- Hk (Hyperkinetic): part of, IPI with Sh PMID:8968587; IPI with eag PMID:9497369; IBA
- eag (ether a go-go): part of, TAS PMID:10798390; IPI with Hk PMID:9497369; IBA
- KCNQ (KCNQ potassium channel): part of, IBA
- Shaw (Shaker cognate w): part of, TAS PMID:10798390; IEA; ISS; IBA
- Shawl (Shaw-like): part of, IEA; ISS; IBA
- sei (seizure): part of, NAS PMID:10798390; ISS

Further genes annotated to more specific terms (2):
Dpp10, Ih

Identifier: GO:0008076
Synonyms: voltage gated potassium channel complex; voltage-dependent potassium channel complex; voltage-sensitive potassium channel complex
Parent terms: is a potassium channel complex; is a plasma membrane protein complex
Child terms with annotated genes: Kv4.3-DPP10 channel complex (1); HCN channel complex (1)
